Organism: Caenorhabditis elegans
Source: Alliance of Genome Resources disease annotations
Evidence codes: IEA electronic annotation

Associated genes (1):
- let-23 (Receptor tyrosine-protein kinase let-23;receptor protein-tyrosine kinase): marker via orthology, IEA based on Erbb4 (Rno)

Disease: radiculopathy
A peripheral nervous system disease that is characterized by the pinching of a nerve root in the spine and has symptoms of pain, weakness, numbness and tingling.
Identifier: DOID:4306
Synonyms: cervical radiculopathies; Cervical Radiculopathy; Nerve Root Avulsion; nerve root avulsions; Nerve Root Compression; Nerve Root Compressions
Parent terms: is a peripheral nervous system disease
